Organism: Mus musculus
Source: miEAA, NPInter mature

microRNAs (1):
mmu-miR-590-5p

microRNA set: NONMMUG044121
